Disease: congenital stationary night blindness 1A
Species: Homo sapiens
Database: Alliance of Genome Resources disease annotations
Description: A congenital stationary night blindness that has material basis in mutation in the NYX gene on chromosome Xp11.4.
Identifier: DOID:0110870
Synonyms: congenital stationary night blindness 1A, X-linked; congenital stationary night blindness, type 1A; congenital stationary night blindness, with myopia; CSNB1A; CSNB, complete, X-linked; myopia-night blindness
Parent terms: is a congenital stationary night blindness; is a X-linked recessive disease
Evidence codes: IAGP association of genotype and phenotype; IEA electronic annotation

Associated genes (1):
- NYX (nyctalopin): implicated, IAGP | implicated via orthology, IEA based on Nyx (Mmu), nyx (Dre)
